Organism: Rattus norvegicus
Source: Gene Ontology annotations
Aspect: molecular function
Evidence codes: IDA direct assay; IEA electronic annotation; ISO sequence orthology; ISS sequence or structural similarity

Genes annotated directly (9):
- Bcdin3d (BCDIN3 domain containing RNA methyltransferase): enables, IEA; ISO
- Tarbp2 (Tarbp2 subunit of RISC loading complex): contributes to, ISO | enables, IEA; ISO
- Ran (RAN, member RAS oncogene family): contributes to, ISO
- Xpo5 (exportin 5): contributes to, ISO | enables, ISO
- Trub1 (TruB pseudouridine synthase family member 1): enables, ISS; ISO
- Prkra (protein activator of interferon induced protein kinase EIF2AK2): enables, ISO
- Dicer1 (dicer 1 ribonuclease III): contributes to, ISO | enables, ISO
- Lin28a (lin-28 RNA binding posttranscriptional regulator A): enables, ISO
- Dhx36 (DEAH-box helicase 36): enables, IDA PMID:23651854

GO term: pre-miRNA binding
Binding to a precursor microRNA (pre-miRNA) transcript, a stem-loop-containing precursor of microRNA.
Identifier: GO:0070883
Synonyms: pre-microRNA binding; precursor microRNA binding
Parent terms: is a RNA binding
